carbohydrate metabolic process
Drosophila melanogaster, Gene Ontology annotations

The chemical reactions and pathways involving carbohydrates, any of a group of organic compounds based of the general formula Cx(H2O)y.

Identifier: GO:0005975
Synonyms: carbohydrate metabolism
Parent terms: is a primary metabolic process
Child terms with annotated genes: polysaccharide metabolic process (26); monosaccharide metabolic process (83); hexitol metabolic process (4); glycerol metabolic process (11); oligosaccharide metabolic process (12); carbohydrate biosynthetic process (45); carbohydrate catabolic process (69); pentitol metabolic process (1); carbohydrate phosphorylation (10)
Aspect: biological process
Evidence codes: IBA biological aspect of ancestor; IEA electronic annotation; IKR key residues; IMP mutant phenotype; ISS sequence or structural similarity; TAS traceable author statement

Genes annotated directly (6):
- adp (adipose): involved in, TAS PMID:6421774
- Amy-d (Amylase distal): involved in, TAS PMID:11156987; IEA; IBA
- Amy-p (Amylase proximal): involved in, TAS PMID:11156987; IEA; IBA
- CG2938 (uncharacterized protein): involved in, ISS; IEA
- Imp (IGF-II mRNA-binding protein): involved in, IMP PMID:25821834
- Parg (Poly(ADP-ribose) glycohydrolase): involved in, IMP PMID:14676324; IEA

Genes annotated directly: involved in, IEA (115):
Cht9, CG11594, tobi, Oscillin, Cht11, CG9485, Idgf6, CG6650, Idgf4, Mal-A7, fdl, LManVI, CG4988, CG8460, Gal, CG10467, Gpdh3, Gk2, CG8298, Mal-A6, Edem1, GNBP-like3, Fuca, LManIV, beta4GalT7,
betaGlu, Gpdh2, Gfat1, Ect3, Edem2, GNBP2, CG7997, LManI, Mpi, Hex-C, Hex-t1, verm, Hex-A, CG32444, Mal-A3, GNBP1, Cda9, beta4GalNAcTA, Cda4, Gfat2, beta4GalNAcTB, Gpdh1, CG33090, Cda5, Idgf1,
CG3544, CG10996, alpha-Man-Ia, Galk, CG1271, CG15117, alpha-Man-Ib, Idgf2, Idgf5, CG6262, Pgm2b, CG5731, GNBP3, Mal-A8, Mal-A4, LManV, NUCB1, Hex-t2, AGBE, nst, Mal-A5, Mal-B2, Idua, Treh, Cht7,
Cht4, GCS1, Cht2, GCS2alpha, CG9008, CG32445, Cht5, CD98hc, Hexo2, Mal-A2, Cht12, LManII, Hexo1, Idgf3, CG2061, CG7766, serp, CG9701, Pgm2a, alpha-Man-IIa, ChLD3, Cht10, Mal-A1, Cht6, alpha-Man-IIb,
fbp, Glyp, CG30148, CG3534, Taldo, CG12780, CG8475, Pgls, Gk1, Cht8, CG8613, CG33080, LManIII, alpha-Man-Ic, Mal-B1

Genes annotated directly: involved in, IEA; IBA (4):
Amyrel, CG16965, Pgm1, Rpe

Genes annotated directly: involved in, IBA (5):
- CG14740 (uncharacterized protein)
- GlcAT-I (Glucuronyltransferase I)
- GlcAT-P (Glucuronyltransferase P)
- GlcAT-S (Glucuronyltransferase S)
- kdn (knockdown)

Shown not to apply (3):
- CG1271 : involved in, IKR PMID:16545593
- CG8298 : involved in, IKR PMID:16545593
- mri (mrityu): involved in, IKR PMID:16545593

Further genes annotated to more specific terms (98):
- Akr1B (Aldo-keto reductase 1B)
- Ald1 (Aldolase 1)
- Ald2 (Aldolase 2)
- aralar1 (aralar1)
- Atg1 (Autophagy-related 1)
- Atg10 (Autophagy-related 10)
- Atg12 (Autophagy-related 12)
- Atg16 (Autophagy-related 16)
- Atg17 (Autophagy-related 17)
- Atg18a (Autophagy-related 18a)
- Atg18b (Autophagy-related 18b)
- Atg2 (Autophagy-related 2)
- Atg3 (Autophagy-related 3)
- Atg5 (Autophagy-related 5)
- Atg6 (Autophagy-related 6)
- Atg9 (Autophagy-related 9)
- Axn (Axin)
- CG10638 (uncharacterized protein)
- CG10748 (uncharacterized protein)
- CG10749 (uncharacterized protein)
- CG11249 (uncharacterized protein)
- CG11619 (uncharacterized protein)
- CG11975 (uncharacterized protein)
- CG12171 (uncharacterized protein)
- CG12229 (uncharacterized protein)
- CG12289 (uncharacterized protein)
- CG13280 (uncharacterized protein)
- CG13334 (uncharacterized protein)
- CG13369 (uncharacterized protein)
- CG13937 (uncharacterized protein)
- CG14024 (uncharacterized protein)
- CG17010 (uncharacterized protein)
- CG18135 (uncharacterized protein)
- CG2818 (uncharacterized protein)
- CG2964 (uncharacterized protein)
- CG31546 (uncharacterized protein)
- CG31548 (uncharacterized protein)
- CG31549 (uncharacterized protein)
- CG31743 (uncharacterized protein)
- CG3552 (uncharacterized protein)
- CG3597 (uncharacterized protein)
- CG3609 (uncharacterized protein)
- CG3699 (uncharacterized protein)
- CG3792 (uncharacterized protein)
- CG3942 (uncharacterized protein)
- CG5171 (uncharacterized protein)
- CG5177 (uncharacterized protein)
- CG5567 (uncharacterized protein)
- CG7059 (uncharacterized protein)
- CG7069 (uncharacterized protein)
- CG7140 (uncharacterized protein)
- CG7322 (uncharacterized protein)
- CG7328 (uncharacterized protein)
- CG7335 (uncharacterized protein)
- CG7362 (uncharacterized protein)
- CG7551 (uncharacterized protein)
- CG9010 (uncharacterized protein)
- CG9394 (uncharacterized protein)
- CG9961 (uncharacterized protein)
- Dic1 (Dicarboxylate carrier 1)
- Eno (Enolase)
- G6P (Glucose-6-Phosphatase)
- Gale (UDP-galactose 4'-epimerase)
- Galt (Galactose-1-phosphate uridylyltransferase)
- Gapdh1 (Glyceraldehyde 3 phosphate dehydrogenase 1)
- Gapdh2 (Glyceraldehyde 3 phosphate dehydrogenase 2)
- Gld (Glucose dehydrogenase)
- Glys (Glycogen synthase)
- Got1 (Glutamate oxaloacetate transaminase 1)
- Gyg (Glycogenin)
- Ldh (Lactate dehydrogenase)
- Mdh1 (Malate dehydrogenase 1)
- Mdh2 (Malate dehydrogenase 2)
- MFS16 (Major Facilitator Superfamily Transporter 16)
- Mgat2 (Mannosyl (alpha-1,6-)-glycoprotein beta-1,2-N-acetylglucosaminyltransferase)
- Nagk (N-acetylglucosamine kinase)
- NANS (N-acetylneuraminic acid synthase)
- PCB (Pyruvate carboxylase)
- Pepck1 (Phosphoenolpyruvate carboxykinase 1)
- Pepck2 (Phosphoenolpyruvate carboxykinase 2)
- Pfk (Phosphofructokinase)
- Pfrx (6-phosphofructo-2-kinase)
- Pgi (Phosphoglucose isomerase)
- Pgk (Phosphoglycerate kinase)
- Pglym78 (Phosphoglyceromutase 78)
- Pglym87 (Phosphoglyceromutase 87)
- PhKgamma (Phosphorylase kinase gamma)
- Pmm2 (Phosphomannomutase type 2)
- PyK (Pyruvate kinase)
- Rpi (Ribose-5-phosphate isomerase)
- sgg (shaggy)
- Sodh1 (Sorbitol dehydrogenase 1)
- Sodh2 (Sorbitol dehydrogenase 2)
- Tpi (Triose phosphate isomerase)
- Tps1 (Trehalose-6-phosphate synthase 1)
- UGP (UDP-glucose pyrophosphorylase)
- Uxs (UDP-xylose synthase)
- Zw (Zwischenferment)
